Relations of Homo sapiens PHLDA3 in MSigDB transcription factor motif sets, through Pathway Commons

PHLDA3 has its expression controlled by LEF1; PAX4; SP1.